Relations of Homo sapiens ID3 in curated interaction databases, through Pathway Commons

ID3 interacts with ADD1 (HPRD) [PMID 10585876]; ANKS1A (BioGRID) [PMID 32296183]; ATF3 (IntAct/BioGRID) [PMID 18255255]; BOLA2 (BioGRID) [PMID 32296183]; BOLA2B (BioGRID) [PMID 32296183]; C22orf39 (IntAct/BioGRID) [PMID 32296183]; CBFA2T2 (IntAct/BioGRID) [PMID 20211142]; CDK2 (BioGRID/HPRD) [PMID 9372912]; CNOT3 (IntAct/BioGRID) [PMID 18255255]; CREB5 (IntAct/BioGRID) [PMID 32296183]; CSK (IntAct/BioGRID) [PMID 18255255]; DMWD (IntAct) [PMID 32814053]; E2F4 (IntAct/BioGRID) [PMID 20211142]; ELK1 (HPRD) [PMID 10022839, 11134340]; ELK4 (HPRD) [PMID 10022839]; ELOC (BioGRID) [PMID 26735018]; ETV6 (BioGRID) [PMID 12054881]; FAM74A1 (IntAct/BioGRID) [PMID 25416956]; FHL2 (IntAct/BioGRID) [PMID 18255255, 32296183]; FOXP1 (BioGRID) [PMID 12054881]; FRS3 (IntAct/BioGRID) [PMID 32296183]; GATA4 (BioGRID) [PMID 16556596]; GNB2 (IntAct/BioGRID) [PMID 18255255]; GTF2A1L (HPRD) [PMID 8759016]; GUCD1 (IntAct/BioGRID) [PMID 32296183].
ID3 interacts with HES1 (HPRD) [PMID 11756408]; HOXA1 (IntAct/BioGRID) [PMID 32296183]; ID4 (HPRD) [PMID 8759016]; IFI16 (HPRD) [PMID 11940648]; IKBKG (IntAct/BioGRID) [PMID 20211142]; KAT5 (IntAct/BioGRID) [PMID 32296183]; KRTAP26-1 (IntAct/BioGRID) [PMID 32296183]; LMO4 (IntAct/BioGRID) [PMID 32296183]; MLX (IntAct/BioGRID) [PMID 18255255]; MSGN1 (IntAct/BioGRID) [PMID 32296183]; MYF5 (IntAct/BioGRID/HPRD) [PMID 9242638, 32296183]; MYF6 (HPRD) [PMID 9242638]; MYOD1 (BioGRID/HPRD) [PMID 8759016, 9242638, 10022839, 11756408]; MYOG (HPRD) [PMID 9242638]; NKX2-5 (BioGRID) [PMID 16556596]; PAX5 (BioGRID/HPRD) [PMID 11134340, 12054881]; PDLIM5 (IntAct/DIP) [PMID 16549780]; PRDM14 (IntAct/BioGRID) [PMID 20211142]; PRKCE (BioGRID) [PMID 26199377]; PUF60 (IntAct/BioGRID) [PMID 18255255]; RAB7A (IntAct) [PMID 32814053]; RND1 (IntAct/BioGRID) [PMID 18255255]; RUNX1T1 (IntAct/HPRD) [PMID 11591653, 20211142]; SAP30 (IntAct/BioGRID) [PMID 20211142]; SDCBP (IntAct/BioGRID) [PMID 32296183].
ID3 interacts with SMAD1 (BioGRID) [PMID 22884369]; SMURF2 (BioGRID) [PMID 21933340]; SPRED1 (IntAct) [PMID 32814053]; SREBF1 (BioGRID/HPRD) [PMID 10585876, 18796641]; STON1 (HPRD) [PMID 8759016]; TAF1 (BIND) [PMID 12808131]; TCF12 (IntAct/BioGRID/HPRD) [PMID 9242638, 20211142, 25416956, 31515488, 32296183, 35440621]; TCF3 (IntAct/BioGRID/HPRD) [PMID 8759016, 9242638, 9525934, 10915743, 22354994, 25416956 and 2 more]; TCF4 (IntAct/DIP/BioGRID/HPRD) [PMID 8999959, 9242638, 11591653, 25416956, 25609649, 28514442 and 2 more]; TNIP2 (BioGRID) [PMID 27609421]; TSC1 (IntAct) [PMID 17355907]; UNK (BioGRID) [PMID 25737280]; VHL (BioGRID) [PMID 26735018]; WWC1 (BioGRID) [PMID 15081397]; ZNF3 (IntAct/BioGRID) [PMID 18255255]; ZNF408 (IntAct/BioGRID) [PMID 18255255]; ZNF521 (BioGRID) [PMID 12054881]; ZNF626 (IntAct/BioGRID) [PMID 18255255].